GO term: spliceosomal snRNP assembly
Species: Candidozyma auris
Database: Gene Ontology annotations
Description: The aggregation, arrangement and bonding together of one or more snRNA and multiple protein components to form a ribonucleoprotein complex that is involved in formation of the spliceosome.
Identifier: GO:0000387
Parent terms: is a protein-RNA complex assembly; part of mRNA splicing, via spliceosome
Child terms with annotated genes: spliceosomal tri-snRNP complex assembly (1)
Aspect: biological process
Evidence codes: IEA electronic annotation

Genes annotated directly (3):
- B9J08_002923: acts upstream of or within, IEA
- B9J08_005399: acts upstream of or within, IEA
- B9J08_004070: acts upstream of or within, IEA

Further genes annotated to more specific terms (1):
- B9J08_002827
